Organism: Mus musculus
Source: miEAA, GO Annotations indirect mature

microRNAs (6):
- mmu-miR-1896
- mmu-miR-3064-5p
- mmu-miR-3085-3p
- mmu-miR-3087-3p
- mmu-miR-3113-5p
- mmu-miR-3470b

microRNA set: iron chaperone activity (GO:0034986)
